Gene set: EPHB2
Species: Homo sapiens
Database: Harmonizome dataset Kinase Library Tyrosine Kinome Atlas
Description: EPH receptor B2. This gene encodes a member of the Eph receptor family of receptor tyrosine kinase transmembrane glycoproteins. These receptors are composed of an N-terminal glycosylated ligand-binding domain, a transmembrane region and an intracellular kinase domain. They bind ligands called ephrins and are involved in diverse cellular processes including motility, division, and differentiation. A distinguishing characteristic of Eph-ephrin signaling is that both receptors and ligands are competent to transduce a signaling cascade, resulting in bidirectional signaling. This protein belongs to a subgroup of the Eph receptors called EphB. Proteins of this subgroup are distinguished from other members of the family by sequence homology and preferential binding affinity for membrane-bound ephrin-B ligands. Allelic variants are associated with prostate and brain cancer susceptibility. Alternative splicing results in multiple transcript variants. [provided by RefSeq, May 2015] (NCBI Entrez Gene Database, 2048)
Set type: kinase
Association: substrate-kinase associations from high-thorughput and low-thoroughput phosphoproteomics data
Measurement: protein expression by mass spectrometry

Genes (100):
RABGAP1L, THEMIS2, ZNF598, CAPN2, PTPRB, LSM14B, RABL6, ARAP3, IPO8, CENPE, DPF2, MCEMP1, YEATS2, TWF1, LCP2, SH2D1B, RNF2, SIPA1L1, GREB1, CFAP97, ZCCHC3, SLC12A5, F5, PDCD4, DYNC1LI2,
ARHGAP35, NAALADL2, FHIT, MAGED2, KLC3, LY6G6F, LRBA, VPS28, DYNC1LI1, CDK5RAP2, CRMP1, LOC102725035, DAPP1, TRIP11, LILRB1, PRRG1, ABCC2, TRPV2, C9orf78, ARHGEF40, CMPK1, SRCIN1, SNRNP200, NYAP2, ARHGEF16,
HBS1L, IKZF3, PARD6B, PLD1, ARHGEF15, PTPRH, GAPT, SF3A3, ARRDC3, LAX1, GUCY1B1, SON, MS4A2, ZSCAN25, PSMC3, ARHGAP5, PRRC2B, CD244, DPH6, SPTLC2, SLC39A3, FHOD1, CEP89, GSDMD, PTPRA,
TANK, CENPF, ABRAXAS2, POMGNT1, UBE2E2, UBE2E3, UBE2E1, TWF2, HDAC6, CZIB, DAB1, COPB2, STING1, EIF3B, PPBP, GTF2E1, TRIM9, SHTN1, TRIOBP, N4BP3, KCNN1, MTO1, IFITM2, PTPRE, RPL8
